Organism: Rattus norvegicus
Source: Rat Genome Database disease ontology annotations
Evidence codes: ISO sequence orthology

Genes annotated directly (1):
- Itgb3 (integrin subunit beta 3): ISO from OMIM; ISO from ClinVar PMID:14629479

Disease: platelet-type bleeding disorder 24
A blood platelet disease characterized by an autosomal dominant form of congenital macrothrombocytopenia associated with platelet anisocytosis and that has material basis in heterozygous mutation in the ITGB3 gene, which encodes platelet glycoprotein alpha-III, on chromosome 17q21.32.
Identifier: DOID:0061330
Synonyms: BDPLT24; Glanzmann thrombasthenia-like with macrothrombocytopenia 2
Parent terms: is a autosomal dominant disease; is a blood platelet disease
